Gene list: 19429869-TableS1
Species: Homo sapiens
Database: Harmonizome dataset GeneSigDB Published Gene Signatures
Study: PMID:19429869
Link: http://genesigdb.org/genesigdb/signaturedetail.jsp?signatureId=19429869-TableS1
Set type: PubMedID
Association: gene-PubMedID associations by PubMedID of publication reporting gene signature
Measurement: association by data aggregation

Genes (345):
ADD2, ATP1B2, TBC1D9B, F3, RPS6KA5, ACOT9, CALHM6, RNFT1, CPD, H2BC21, COL1A2, CCNA2, SLC44A2, NFE2L3, HOXA11-AS, OLFML3, SACK1H, ARHGEF40, GPSM2, CDC42BPB, SKIDA1, FTH1P5, CTDSPL, MARVELD2, SLC16A5,
HGF, VSIR, WDR55, SLC35B4, IL18RAP, AACS, TMOD1, PRKAR2A, ANKRD20A11P, CCDC24, PEAR1, KCTD1, ELOVL5, NSMCE3, BTRC, HOXA13, ZMYND8, BEND4, ADAMDEC1, RHOQ, H2BC4, MKI67, TCP11L2, HOXB3, SNX10,
H2BC6, MPP7, RRN3, HOXA1, GNG2, H2BC5, LPIN2, IFITM1, P3H1, LDLRAD3, CECR7, SLAIN1, DEPP1, CST3, OCLN, MRPL33, HIPK2, ACP5, TMEM14A, SPARC, RPS6KA2, NME3, JAG1, IFT80, NOD1,
WDR19, CEACAM4, ERI1, TSLP, OTULINL, PRELID3B, LAMP2, PLA2G15, PPP1R26, DOCK8, BID, GGTA1P, TUSC1, GPER1, ATP8A1, TSPOAP1, PDGFD, PABPC1L, TRH, HOXA7, TMED4, TOM1L1, DUSP10, MEIS1, E2F2,
LPP, FHDC1, MIR1229, TNFRSF14, C5orf15, DNAJC10, AAK1, MRPL41, GK5, TMEM65, FZD6, NEDD4L, SPATA2L, GPX3, CACNA2D4, PFKFB2, CCL28, RABEP2, CLIC1, IGSF10, HOXA10, SGMS2, PGLYRP1, ADISSP, PI4KA,
NEK8, SMAGP, RBKS, HNMT, CLMN, H2AC18, HOXA4, PHLDA1, RETREG1, KCTD20, HOXB2, HOXA5, IRX3, CARD9, KATNIP, DYRK3, GMDS, SLAMF7, MXD3, SPRY1, AURKA, HOMER3, LETM1, H2BC12, H2BC10,
ASPH, GYPC, DCAF6, POLR1F, CHKB, SLC9A6, SLC39A6, DDR2, ZNF655, H2AC7, PCNX1, MAP3K1, PPM1J, SCRN1, SRRD, HOXA3, SFXN3, MIAT, DMXL2, ITPRIPL2, ATF5, RFX2, PRXL2A, POLE, OPTN,
ANKH, ZFAT, VAV2, SPHAR, TGOLN2, HOXB5, ANKRD10-IT1, M1AP, BIRC5, H2AC19, NSMCE2, HNRNPDL, FEZ2, NPEPL1, SLCO5A1, TIMCC, ADAM17, P2RX1, CCL23, FNBP1, PHKA2, CSGALNACT1, SIK3, CYBRD1, LMNA,
CT45A6, PIWIL4, RAB11FIP1, HOXB4, LRPAP1, CDCA7, HEATR3, CD34, OSBP2, UBE2H, GALNT14, NOTCH2, FRMD6, HOXA11, TMED5, H1-2, ZXDC, MBOAT2, ARHGAP22, QPRT, SUN1, AOX1, ZNF608, GJA1, ATF6B,
LYRM2, DNAAF9, PRDM16, EFHC1, LPXN, ZNF333, BIK, FBXO5, CFD, SPEN, CPNE8, LGALS3BP, NKX2-3, ZFR, FBXO25, ADGRL1, ARHGEF10, PLAUR, AK2, ELF1, PTPRM, CHRDL1, ADO, NAV1, CCNA1,
MREG, CXCL12, EPN2, THAP11, EID2, MAP3K5, TMED7, MIR646HG, AEBP2, RAD23B, IQCK, RASGRP3, ENDOD1, SOCS7, PBX3, ARHGEF3, ARSD, KIRREL1, HOXA2, HSBP1, H2AC6, MAN2A1, STOM, APOC2, HNRNPA2B1,
MLLT3, MITF, SPINK2, H2BC7, NICOL1, HOXA6, MAN1A1, OLFM4, TP53INP2, CEACAM21, SNORD60, ATP5IF1, SUCLG2, TSPAN7, INF2, SBNO1, ATP8B3, H3-3B, TSPAN13, DYNLT5, CAMP, KRT10, BAHCC1, GAS6, ANKRD10,
AMOTL1, DLG5, SLC44A1, STK32B, CYYR1, PHYH, HMGA2, COL8A2, SERPINF1, SDK2, RADIL, LAMP1, FGFR1, STS, SSU72, LTF, SNURF, PDP1, LMLN, SDSL, SUSD1, H1-0, FUBP3, PKLR, ANP32B,
ADRB1, INHBA, FGD5, OSBPL5, HOXB6, USP48, APP, DIP2B, TMEM255B, TAOK3, ZNF503, LAMC1, CCDC81, TOR3A, COMMD3, GNG7, AHNAK, IFI27, RRAGD, PRICKLE1
